Gene set: Pitt syndrome
Species: Homo sapiens
Database: Enrichr library Rare Diseases AutoRIF Gene Lists
Set type: genes associated with a disease
Resource: https://amp.pharm.mssm.edu/geneshot/

Genes (410):
RELA, XRCC6, PURA, SCN1B, CTSC, MAP4, FGF11, G3BP1, STXBP1, NEUROD2, CIT, EMG1, CHIA, STIM2, MID1, SETD1A, RFX3, TRPC3, EBP, KCNE1, RET, TLR5, LZTR1, HDAC2, SALL4,
PINK1, COL1A1, MAL, MSN, STK11, CD86, DLGAP2, ACE, DAP, HERC2, PTGS2, SCN1A, CD2, RAPSN, BRCA1, CCKAR, POLK, CPD, MRPL36, MBD2, CLDN2, MLN, NKX2-5, DLG4, PIP,
ADSL, FH, SMARCA4, SLC75A1, AKAP10, MRAS, ASH2L, PSAP, CPLX1, CREBBP, FGFR3, LETM1, HMGB1, DPP4, LRP2, CD36, CTNS, SMS, PAH, EIF4A3, SH3BP2, NOD2, SNRPN, C9orf72, TACC3,
C2, SNAI2, CHRNA3, DPAGT1, SP1, RYR2, NEUROG2, F5, SRF, RAD52, CD80, CHRNE, PRNP, MCUR1, CHRNA5, WT1, JAK2, RUNX1, MYOG, FSCN1, CLC, ADORA1, BAD, FOXC2, IRF8,
CD163, RYR1, PTMS, PHLDA1, CD4, ERG, ALG14, MBD1, CHI3L1, NSD3, KY, CD2AP, MSX1, MPO, ATR, MOS, FLCN, MTOR, CTSA, TRPA1, CLCN3, KIT, CHD8, MTM1, SCN5A,
NFE2L2, MICU1, NAV1, SCN10A, MBD5, APOH, FAT1, NASP, CCND1, BRD4, H2AX, TRPV1, LMNA, DOK7, BMP7, SLC15A1, BCS1L, CXCL9, TLR8, PCNA, ADAR, HAL, CTBP1, NRXN1, FABP3,
DHCR7, BLM, SNTA1, FGF14, LETM2, LRRK2, KCNJ1, ELL, CYP1B1, TP53BP1, EPAS1, ADA, CRMP1, RPL10, CASP3, TLE5, RYR3, NRXN2, NBN, ECEL1, NDRG1, CAD, SRY, TMEM67, BMP4,
PDC, KCNH2, TCF7L2, MARCO, TBX1, SRI, IGHMBP2, CD19, GJA5, SMC1A, PIGG, NR3C2, ARAP2, FGFR1, MPG, MPI, CCK, ASCL1, SLC52A3, HEBP1, CAV1, LBP, PLEKHG3, NOP14, KIN,
MMP14, RNF4, EGFR, JARID2, NSD2, WFS1, ADO, GMPPB, WRN, SCD, SPIB, FMR1, LBH, ATRX, FLNA, BMF, RAD51, FGF2, LARP7, APOB, C7, DELEC1, GFAP, SCN2A, ECHS1,
SLC52A2, DAO, TNF, MX2, FUS, RAD51C, MCU, IRF7, MT-CYB, COIL, CNTN1, SRC, CNTN2, GADD45G, AGR3, SARS1, TNNI3K, NSD1, F2, CA2, CUL4B, LPL, COLQ, DNM1L, LDB3,
MECP2, CCNG1, JPH2, CD58, CARS1, BAZ2B, CCL19, RAI1, ZFP36L1, TF, ALG2, RAB27A, SKI, F10, ERCC4, MX1, TBX5, CACNA1C, CA10, PRDX6, DRD5, CD34, GFPT1, CA1, MVP,
PCDH7, CD22, ACP1, REN, NEK7, ZNF141, SIL1, ATP1A3, MEN1, FAM193A, CHEK2, CNTNAP2, TLR7, VEGFC, SUPT4H1, PTEN, LRPAP1, PTER, CDKN2A, GTF2I, SHBG, YWHAE, HBA1, CXCR3, FAU,
FOXP3, RBPJ, SELL, HIRA, ADD1, STAR, RUNX2, ABO, LUM, ALDH18A1, PREP, CHAT, NRXN3, NES, RAN, HP, NPHS2, ATOH1, AFP, VAMP1, SLBP, FGFRL1, MAP2, PRL, POLL,
ZEB2, MOK, IDUA, CHRNA1, MEF2C, SP3, MSC, FRY, NUMB, CD40, LETMD1, TNIP2, IRF6, FOXG1, ME2, TACC1, CHRNB4, IL10, DPYSL5, CCR5, PRKN, UBE3A, RCOR3, NICOL1, MGA,
CRP, C5, TAT, INA, APOE, SLC22A23, CCR7, CHD6, SAMHD1, KIF2A, CDKL5, SALL1, SHANK3, GRK4, NANOG, EPHX1, EHMT1, SLC9A6, CD14, MBP, GATA1, BBS10, SEPTIN1, APOBEC3G, ANG,
ATF1, APC, FGF12, RAB27B, GABRA5, TLR4, SURF1, TST, LBX1, DLG1, NGF, CLEC4M, POMC, CASK, VCP, TCF4, MLH1, KCNB1, ERCC6, PSD, DKC1, KANSL1, SUPT5H, ZIC1, POLG,
RPA1, EP300, ERCC1, TARS1, NDUFS4, FDFT1, MCM4, NEUROG1, KCNQ1, TAFAZZIN
